Disease: cocaine dependence
Species: Drosophila melanogaster
Database: Alliance of Genome Resources disease annotations
Description: A drug dependence that is a psychological dependency on the regular use of cocaine.
Identifier: DOID:9975
Synonyms: cocaine addiction; cocaine dependences
Parent terms: is a Cocaine-Related Disorders; is a drug dependence
Evidence codes: IEA electronic annotation

Associated genes (46):
- 5-HT2B (5-hydroxytryptamine (serotonin) receptor 2B): implicated via orthology, IEA based on HTR2A (Hsa), Htr2a (Rno), Htr2c (Rno)
- AstC-R2 (Allatostatin C receptor 2): implicated via orthology, IEA based on Oprl1 (Rno); IEA based on OPRD1 (Hsa); IEA based on OPRD1 (Hsa), OPRK1 (Hsa) | marker via orthology, IEA based on OPRM1 (Hsa)
- brm (brahma): implicated via orthology, IEA based on Smarca4 (Rno)
- CG14015 (uncharacterized protein): implicated via orthology, IEA based on MANEA (Hsa)
- CG17754 (uncharacterized protein): implicated via orthology, IEA based on KLHL5 (Hsa)
- CG31495 (uncharacterized protein): implicated via orthology, IEA based on NSF (Hsa)
- CG32809 (uncharacterized protein): implicated via orthology, IEA based on Srcin1 (Rno)
- CG5112 (uncharacterized protein): marker via orthology, IEA based on Faah (Rno)
- CG5191 (uncharacterized protein): marker via orthology, IEA based on Faah (Rno)
- CG7900 (uncharacterized protein): marker via orthology, IEA based on Faah (Rno)
- CG7910 (uncharacterized protein): marker via orthology, IEA based on Faah (Rno)
- CG8839 (uncharacterized protein): marker via orthology, IEA based on Faah (Rno)
- CG8916 (uncharacterized protein): marker via orthology, IEA based on Gabra2 (Rno)
- comt (comatose): implicated via orthology, IEA based on NSF (Hsa)
- CrebB (Cyclic-AMP response element binding protein B): marker via orthology, IEA based on Creb1 (Rno) | implicated via orthology, IEA based on Creb1 (Rno); IEA based on CREB1 (Hsa), Creb1 (Rno)
- Dop2R (Dopamine 2-like receptor): implicated via orthology, IEA based on DRD2 (Hsa), Drd2 (Rno); IEA based on DRD2 (Hsa)
- Eaat2 (Excitatory amino acid transporter 2): implicated via orthology, IEA based on Slc1a2 (Rno)
- GABA-B-R1 (metabotropic GABA-B receptor subtype 1): implicated via orthology, IEA based on GABBR1 (Hsa)
- GluRIA (Glutamate receptor IA): implicated via orthology, IEA based on Gria1 (Rno), Gria2 (Rno); IEA based on Gria1 (Rno) | marker via orthology, IEA based on Gria1 (Rno)
- GluRIB (Glutamate receptor IB): implicated via orthology, IEA based on Gria1 (Rno), Gria2 (Rno); IEA based on Gria1 (Rno) | marker via orthology, IEA based on Gria1 (Rno)
- homer (homer): implicated via orthology, IEA based on HOMER1 (Hsa), Homer1 (Rno), Homer2 (Rno)
- inaE (inactivation no afterpotential E): marker via orthology, IEA based on Dagla (Rno)
- kay (kayak): marker via orthology, IEA based on Fos (Rno)
- Lap1 (Lap1): implicated via orthology, IEA based on LRRC7 (Hsa)
- nAChRalpha1 (nicotinic Acetylcholine Receptor alpha1): implicated via orthology, IEA based on CHRNB3 (Hsa)
- nAChRalpha3 (nicotinic Acetylcholine Receptor alpha3): implicated via orthology, IEA based on CHRNA3 (Hsa), CHRNB3 (Hsa)
- nAChRalpha4 (nicotinic Acetylcholine Receptor alpha4): implicated via orthology, IEA based on CHRNB3 (Hsa)
- nAChRbeta1 (nicotinic Acetylcholine Receptor beta1): implicated via orthology, IEA based on CHRNB3 (Hsa)
- nAChRbeta2 (nicotinic Acetylcholine Receptor beta2): implicated via orthology, IEA based on CHRNB3 (Hsa)
- nan (nanchung): implicated via orthology, IEA based on Trpv1 (Rno)
- Nmdar2 (NMDA receptor 2): marker via orthology, IEA based on Grin2b (Rno)
- per (period): implicated via orthology, IEA based on PER2 (Hsa)
- put (punt): implicated via orthology, IEA based on Acvr2a (Rno)
- Rbpn-5 (Rabaptin-5): marker via orthology, IEA based on Rabep2 (Rno)
- Rdl (Resistant to dieldrin): marker via orthology, IEA based on Gabrd (Rno)
- rl (rolled): implicated via orthology, IEA based on Mapk1 (Rno), Mapk3 (Rno)
- SecCl (Secretory chloride channel): implicated via orthology, IEA based on HTR3A (Hsa)
- Sirt1 (Sirtuin 1): marker via orthology, IEA based on Sirt1 (Rno)
- Sirt2 (Sirtuin 2): marker via orthology, IEA based on Sirt2 (Rno)
- Smox (Smad on X): implicated via orthology, IEA based on Smad3 (Rno)
- sNPF-R (short neuropeptide F receptor): implicated via orthology, IEA based on NPY2R (Hsa)
- sr (stripe): marker via orthology, IEA based on Egr1 (Rno)
- Ten-a (Tenascin accessory): implicated via orthology, IEA based on TENM3 (Hsa)
- Ten-m (Tenascin major): implicated via orthology, IEA based on TENM3 (Hsa)
- TkR99D (Tachykinin-like receptor at 99D): implicated via orthology, IEA based on TACR3 (Hsa)
- Trhn (Tryptophan hydroxylase neuronal): implicated via orthology, IEA based on TPH2 (Hsa)
